# Tbx6 (T-box 6)

Organism: Mus musculus
Source: DoRothEA, low-confidence levels D and E
Confidence scale: A (highest, curated) to E (lowest, predicted from motifs or co-expression)

Confidence E, positive mode of regulation (324):
2310033P09Rik, 2610028H24Rik, 3110040N11Rik, 4931414P19Rik, 6820408C15Rik, Abca7, Abhd17c, Abtb1, Acap3, Acyp1, Adamts13, Adck5, Agap3, Akap8l, Als2cl, Amn, Ankrd13d, Ano8, Ap1g2, Apba3, Arap1, Arl6ip6, Atg16l2, Atp5if1, Atpaf2,
B020011L13Rik, Baiap2l2, Bicd2, Bnipl, Btbd2, C1qtnf6, Ca11, Card14, Cc2d1a, Ccdc12, Ccdc120, Ccdc154, Ccdc159, Ccdc61, Cchcr1, Ccna2, Ccs, Cdh24, Cdk10, Cdk18, Celsr2, Cenpp, Cep152, Cers4, Cldn15,
Clk3, Cmtm1, Cnot3, Cog7, Comtd1, Cops7b, Cpt1b, Cracr2b, Creb3l4, Creld1, Crocc, Ctu1, Cxxc1, Cyhr1, D2hgdh, Dcst2, Ddx11, Deaf1, Dgat1, Dglucy, Dhrs1, Dhx34, Dip2a, Dnajc4, Dnase1,
Dnase1l2, Dqx1, Dtx2, Duox1, Dvl2, Efna3, Egfl8, Ehmt2, Elmo3, Emc9, Eml2, Eno3, Ephx3, Fam110a, Fam149b, Fam167b, Fam193b, Fam98c, Fance, Fancg, Fastkd1, Fbf1, Fbxo46, Fbxo48, Fgf17,
Flrt1, Gale, Galnt2, Galnt2l, Galt, Gdpd3, Gga1, Gpr108, Gpr137, Grk2, Grtp1, Gsdmd, Gtf3c5, H2bc14, Hap1, Haus4, Haus5, Hcn3, Hdac10, Hexd, Hinfp, Hook2, Hsbp1l1, Hsf4, Ift172,
Ing4, Irf3, Irf4, Kat2a, Katnal2, Kifc2, Klc4, Kmt5c, Kptn, Krtcap3, Ksr1, Kyat1, Leap2, Lig1, Lin7b, Llgl1, Llgl2, Lmntd2, Lmtk3, Lpar6, Lpcat4, Lrrc23, Lrrc37a, Lrrc45, Lrsam1,
Map2k2, Men1, Mettl21a, Mettl25b, Mib2, Mink1, Misp3, Mitd1, Mks1, Mreg, Mroh6, Mvb12a, Mycbpap, Myh7b, Mypop, Napsa, Neil1, Nfrkb, Nit1, Ntan1, Nudt17, Ocel1, Odad1, Odad3, Opn1sw,
Osbpl2, Pak4, Pan2, Pard6g, Parp10, Pced1a, Pcgf1, Pcp2, Pcsk4, Pex6, Pfkfb4, Pgap2, Pik3c2b, Pip5kl1, Pla2g4b, Pla2g6, Plcb3, Plekhg5, Plekhh3, Plekhn1, Poll, Polr1d, Ppfibp2, Ppm1n, Ppp1r13l,
Ppp1r3e, Ppp2r3d, Ppp2r5b, Prickle3, Prickle4, Proca1, Prom2, Prpsap1, Prr14, Psmc1, Psmc2, Psmd1, Psmd7, Psmg3, Ptdss2, Pyroxd2, Qrich2, R3hdm2, Rab24, Rabggta, Rad52, Rad54b, Rad9a, Ranbp10, Rarg,
Rassf7, Rbck1, Rbm14, Rbm3, Rccd1, Rce1, Recql4, Recql5, Reep4, Rfng, Rgl2, Rgs12, Rgs14, Rhpn1, Rnase10, Rnf207, Rnf208, Rpusd3, Rusc1, Safb, Samd10, Scrib, Sfi1, Sgsm3, Sh3glb2,
Sh3yl1, Sigirr, Sirt4, Slc23a3, Slc27a1, Slc35e2, Slc37a4, Slc68a1, Slc9a3, Smg9, Spire2, Spout1, Srd5a1, Srrm3, Ssbp1, Ssh3, Stard3, Stk36, Syngr1, Sytl1, Taz, Tbc1d24, Tbck, Tbx19, Tcirg1,
Tecr, Thap3, Tmco6, Tmem107, Tmem143, Tmem42, Tmem63b, Tmem79, Tmem81, Tmem91, Tnfrsf25, Tonsl, Top1mt, Tpcn1, Tpra1, Trappc5, Trim65, Trim7, Trpv4, Tsen54, Tspan10, Tysnd1, Unc119, Unc45a, Usf2,
Usp21, Vars2, Vill, Vsig10l, Wdr27, Wdr59, Wdr6, Whrn, Wrnip1, Xylt2, Ypel3, Zbtb25, Zfp141, Zfp248, Zfp296, Zfp341, Zfp386, Zfp523, Zfp524, Zfp692, Zfp719, Zfyve19, Zglp1, Zmynd19
